CHUK (Homo sapiens): relations recorded in MSigDB transcription factor motif sets

CHUK has its expression controlled by E4F1; ELK1; GABPA; GABPB1; GABPB2; TP53.